Organism: Canis lupus familiaris
Source: Gene Ontology annotations
Aspect: biological process
Evidence codes: IEA electronic annotation

Genes annotated directly (1):
- MEPCE (methylphosphate capping enzyme): involved in, IEA

GO term: positive regulation of protein localization to Cajal body
Any process that activates or increases the frequency, rate or extent of protein localization to Cajal body.
Identifier: GO:1904871
Synonyms: positive regulation of protein localisation in Cajal body; positive regulation of protein localisation to Cajal body; positive regulation of protein localization in Cajal body; up regulation of protein localisation in Cajal body; up regulation of protein localisation to Cajal body; up regulation of protein localization in Cajal body
Parent terms: is a positive regulation of protein localization to nucleus; is a regulation of protein localization to Cajal body
Regulates: positively regulates protein localization to Cajal body
